Organism: Homo sapiens
Source: CellMarker 2.0
Tissue: Blood
Condition: Leukemia

Marker genes (2):
- IL-2R: experiment (PMID 34552066)
- TNFRSF8 (TNF receptor superfamily member 8): reported as CD30; experiment (PMID 34552066)

Cell type: Lymphocyte, Blood, Leukemia
Cell Ontology: CL:0000542
Papers: Super-enhancer-based identification of a BATF3/IL-2R-module reveals vulnerabilities in anaplastic large cell lymphoma. Nature communications 2021 (PMID 34552066)
